Organism: Mus musculus
Source: Gene Ontology annotations
Aspect: molecular function
Evidence codes: EXP inferred from experiment; IEA electronic annotation; ISO sequence orthology; ISS sequence or structural similarity

Genes annotated directly (6):
- Osbpl10 (oxysterol binding protein-like 10): contributes to, IEA; ISO | enables, ISS; ISO
- Osbpl8 (oxysterol binding protein-like 8): contributes to, IEA; ISO
- Osbpl9 (oxysterol binding protein-like 9): contributes to, ISO | enables, ISS; ISO
- Osbpl6 (oxysterol binding protein-like 6): enables, EXP (part of intermembrane phospholipid transfer; occurs in endoplasmic reticulum-plasma membrane contact site; has input phosphatidyl-L-serine; has output phosphatidyl-L-serine) PMID:35518199
- Osbpl11 (oxysterol binding protein-like 11): contributes to, ISO
- Osbpl5 (oxysterol binding protein-like 5): contributes to, IEA; ISO

GO term: phosphatidylserine-phosphatidylinositol-4-phosphate exchange activity
Catalysis of the reaction: a 1,2-diacyl-sn-glycero-3-phospho-(1D-myo-inositol 4-phosphate)(out) + a 1,2-diacyl-sn-glycero-3-phospho-L-serine(in) = a 1,2-diacyl-sn-glycero-3-phospho-(1D-myo-inositol 4-phosphate)(in) + a 1,2-diacyl-sn-glycero-3-phospho-L-serine(out). This reaction results in the exchange of phosphatidylserine (PS) for phosphatidylinositol-4-phosphate (PI(4)P) between membranes.
Identifier: GO:0160270
Parent terms: is a phosphatidylserine transfer activity; is a lipid exchange activity
